Organism: Homo sapiens
Source: Enrichr library Orphanet Augmented 2021
Set type: genes associated with a disease
Resource: http://www.orphadata.org/

Genes (102):
- OBSL1 (obscurin like cytoskeletal adaptor 1)
- SNX7 (sorting nexin 7)
- LAMB2 (laminin subunit beta 2)
- TPBG (trophoblast glycoprotein)
- CPZ (carboxypeptidase Z)
- DOCK1 (dedicator of cytokinesis 1)
- SH3BP4 (SH3 domain binding protein 4)
- RTL8B (retrotransposon Gag like 8B)
- PTGFRN (prostaglandin F2 receptor inhibitor)
- NECTIN2 (nectin cell adhesion molecule 2)
- GPC3 (glypican 3)
- NYNRIN (NYN domain and retroviral integrase containing)
- TRABD2B (TraB domain containing 2B)
- NXN (nucleoredoxin)
- CTNND1 (catenin delta 1)
- LAMC1 (laminin subunit gamma 1)
- RAI14 (retinoic acid induced 14)
- COL2A1 (collagen type II alpha 1 chain)
- CRABP2 (cellular retinoic acid binding protein 2)
- TENT5B (terminal nucleotidyltransferase 5B)
- ADAMTS7 (ADAM metallopeptidase with thrombospondin type 1 motif 7)
- NGFR (nerve growth factor receptor)
- RHBDF1 (rhomboid 5 homolog 1)
- ART5 (ADP-ribosyltransferase 5)
- FKBP10 (FKBP prolyl isomerase 10)
- TEAD3 (TEA domain transcription factor 3)
- NFATC4 (nuclear factor of activated T cells 4)
- C1orf226 (chromosome 1 open reading frame 226)
- CLDN6 (claudin 6)
- COL4A6 (collagen type IV alpha 6 chain)
- EPHA2 (EPH receptor A2)
- SDC1 (syndecan 1)
- NINL (ninein like)
- AMOTL2 (angiomotin like 2)
- FSTL1 (follistatin like 1)
- RBP1 (retinol binding protein 1)
- PLXNB1 (plexin B1)
- SERPINH1 (serpin family H member 1)
- GPC4 (glypican 4)
- NHSL1 (NHS like 1)
- TEAD2 (TEA domain transcription factor 2)
- ERBB2 (erb-b2 receptor tyrosine kinase 2)
- SMARCA1 (SNF2 related chromatin remodeling ATPase 1)
- MDFI (MyoD family inhibitor)
- ADGRL2 (adhesion G protein-coupled receptor L2)
- TBC1D16 (TBC1 domain family member 16)
- IGFBP2 (insulin like growth factor binding protein 2)
- SH3PXD2B (SH3 and PX domains 2B)
- UNC5B (unc-5 netrin receptor B)
- DAB2IP (DAB2 interacting protein)
- FBN3 (fibrillin 3)
- DAG1 (dystroglycan 1)
- FRAS1 (Fraser extracellular matrix complex subunit 1)
- PTPRU (protein tyrosine phosphatase receptor type U)
- ARHGEF16 (Rho guanine nucleotide exchange factor 16)
- FGFR3 (fibroblast growth factor receptor 3)
- SEMA3F (semaphorin 3F)
- NES (nestin)
- PCGF2 (polycomb group ring finger 2)
- EFNB3 (ephrin B3)
- PTPRF (protein tyrosine phosphatase receptor type F)
- SMO (smoothened, frizzled class receptor)
- NHSL3 (NHS like 3)
- YAP1 (Yes1 associated transcriptional regulator)
- LRIG3 (leucine rich repeats and immunoglobulin like domains 3)
- TSPAN9 (tetraspanin 9)
- MACROH2A2 (macroH2A.2 histone)
- TCF7L1 (transcription factor 7 like 1)
- MATN3 (matrilin 3)
- MDK (midkine)
- CD276 (CD276 molecule)
- TMEM98 (transmembrane protein 98)
- MFAP2 (microfibril associated protein 2)
- TRPV4 (transient receptor potential cation channel subfamily V member 4)
- AGRN (agrin)
- EPHB3 (EPH receptor B3)
- BCAR1 (BCAR1 scaffold protein, Cas family member)
- GLI3 (GLI family zinc finger 3)
- PTK7 (protein tyrosine kinase 7 (inactive))
- SYDE1 (synapse defective Rho GTPase activating protein 1)
- NOTCH3 (notch receptor 3)
- GPC6 (glypican 6)
- FBN2 (fibrillin 2)
- EPHB4 (EPH receptor B4)
- PALM3 (paralemmin 3)
- DSP (desmoplakin)
- MMP15 (matrix metallopeptidase 15)
- TSPAN6 (tetraspanin 6)
- P3H3 (prolyl 3-hydroxylase 3)
- SIX5 (SIX homeobox 5)
- CCN2 (cellular communication network factor 2)
- MEX3A (mex-3 RNA binding family member A)
- ETNK2 (ethanolamine kinase 2)
- ID4 (inhibitor of DNA binding 4)
- SHROOM2 (shroom family member 2)
- SCARF2 (scavenger receptor class F member 2)
- FZD8 (frizzled class receptor 8)
- BCAM (basal cell adhesion molecule (Lutheran blood group))
- GPX8 (glutathione peroxidase 8 (putative))
- SLIT2 (slit guidance ligand 2)
- SLC2A10 (solute carrier family 2 member 10)
- VANGL2 (VANGL planar cell polarity protein 2)

Set: Familial avascular necrosis of femoral head ORPHA:86820
